Organism: Homo sapiens
Source: miEAA, miRWalk Diseases mature

microRNAs (6):
hsa-let-7a-5p hsa-miR-135a-5p hsa-miR-155-5p hsa-miR-17-5p hsa-miR-375-3p hsa-miR-9-5p

microRNA set: Hodgkin Disease
